Organism: Homo sapiens
Source: CellMarker 2.0
Tissue: Blood
Condition: normal

Marker genes (10):
- CD200 (CD200 molecule): experiment (PMID 32286228)
- CXCL12 (C-X-C motif chemokine ligand 12): experiment (PMID 32286228)
- EBF3 (EBF transcription factor 3): experiment (PMID 32286228)
- LEPR (leptin receptor): experiment (PMID 32286228)
- MX1 (MX dynamin like GTPase 1): experiment (PMID 32286228)
- Nestin: experiment (PMID 32286228)
- Pdgfrα: experiment (PMID 32286228)
- Prxx1: experiment (PMID 32286228)
- PαS: experiment (PMID 32286228)
- SP7 (Sp7 transcription factor): experiment (PMID 32286228)

Cell type: Mesenchymal progenitor cell, Blood
Cell Ontology: CL:0000134
Papers: Single cell transcriptomics identifies a unique adipose lineage cell population that regulates bone marrow environment. eLife 2020 (PMID 32286228)
